regulation of interleukin-6 biosynthetic process
Homo sapiens, miEAA, miRPathDB GO Biological process mature

microRNAs (2):
hsa-miR-106a-5p, hsa-miR-323a-3p
